Organism: Mus musculus
Source: Alliance of Genome Resources curated wild-type expression
Aspect: anatomical structure

Genes expressed here (10):
- Shh (sonic hedgehog signaling molecule): (TS21, RNA in situ) PMID:9655803
- Nkx2-3 (NK2 homeobox 3): (TS21, knock-in reporter) PMID:12141427
- Runx1 (runt related transcription factor 1): (TS24, RNA in situ) PMID:14516670; (TS22, RNA in situ) PMID:14516670; 1 more
- Lef1 (lymphoid enhancer binding factor 1): (TS22, immunohistochemistry) PMID:7958926
- Dlx2 (distal-less homeobox 2): (TS22, immunohistochemistry) PMID:7554927
- Tgfbr2 (transforming growth factor, beta receptor II): (TS21, immunohistochemistry) PMID:7641785
- Runx3 (runt related transcription factor 3): (TS24, RNA in situ) PMID:14516670
- Id3 (inhibitor of DNA binding 3): (TS21, RNA in situ) PMID:7655079
- Sox2 (SRY (sex determining region Y)-box 2): (TS22, RNA in situ) PMID:23462476
- Enpp2 (ectonucleotide pyrophosphatase/phosphodiesterase 2): (TS26, RNA in situ) PMID:9853961

Further genes annotated to more specific terms (220):
Acp5, Agrn, Alcam, Alpl, Amelx, Apcdd1, Axin2, Bcl11b, Becn1, Bmp2, Bmp4, Bmp7, Bmpr1a, Bmpr1b, Bmpr2, Bnc2, Brd9, Bsg, Casp12, Cav1, Ccn2, Cdh1, Cdh3, Cdk4, Cdkn1a,
Chrd, Cldn1, Cldn10, Cldn4, Cldn6, Cldn7, Cnbp, Col18a1, Col4a1, Col4a2, Col4a5, Col4a6, Cpne7, Crabp1, Crabp2, Ctnnb1, Dab1, Dact2, Dhrs3, Dkk3, Dlx3, Dlx5, Dmp1, Dnaja1, Dsg1a,
Dsg2, Dspp, Dst, Eaf2, Eda, Edar, Egfl6, Egfr, Egr1, Ehmt2, Emx2, Epas1, Etv5, Fam20c, Fgf4, Fgf9, Fgfr2, Fli1, Foxb1, Foxc1, Foxj1, Fras1, Frem1, Fst, Fubp1,
Fxn, Gapdh, Gli1, Gnrh1, Grem1, Gtf2i, Gtf2ird1, Gtf2ird2, Hey1, Hey2, Hhip, Hif1a, Hmga2, Hnrnpab, Hnrnpr, Hoxb6, Hoxc12, Hs6st1, Hsp90aa1, Hsp90ab1, Hspa8, Hspg2, Irx1, Itgb5, Jup,
Kctd1, Kdr, Klf4, Lama2, Lama3, Lama5, Lamb1, Lamb2, Lamb3, Lamc1, Lamc2, Lamc3, Lgr5, Lin28a, Lin28b, Lrp4, Lsm4, Ltbp3, Map1lc3a, Mcm2, Mcm5, Mcm7, Mdk, Mid1, Mki67,
Msx1, Msx2, mt-Atp6, Mxi1, Myc, Nectin1, Nid1, Nid2, Nog, Notch1, Notch2, Npnt, Nt5e, Ntn1, Ntn3, Ntn4, Nucleolin, Pa2g4, Papln, Pcdhga12, Pcna, Pcp4, Pdgfa, Pdgfra, Pdgfrb,
Pdlim7, Perp, Pgk1, Pitx1, Pitx2, Pitx3, Pkp1, Prkar1a, Prnp, Ptch1, Ptch2, Rell2, Reln, Rogdi, Rpl21, Rps10, Sack1h, Satb2, Sdc1, Sdc2, Sdc3, Sdc4, Set, Slc10a7, Slc20a1,
Slc26a2, Slc2a1, Slc2a2, Slc34a2, Slit1, Smoc1, Smoc2, Sost, Sostdc1, Spry2, Spry4, Sulf1, Taf10, Tbx1, Tead1, Tfap2a, Tfap2b, Tgfb1, Tgfb2, Tgfbr1, Tjp1, Tjp2, Tmsb10, Tmsb4x, Tnfrsf19,
Tor1aip2, Traf1, Traf2, Traf3, Traf4, Traf6, Tuft1, Vsnl1, Vwa1, Vwc2, Wnt10a, Wnt10b, Wnt11, Wnt3a, Wnt4, Wnt6, Wnt7a, Ybx3, Yeats4, Zfp36l1

Structure: lower jaw tooth epithelium
Identifier: EMAPA:32868
Parent terms: is a tooth epithelium; is a lower jaw epithelium; part of lower jaw tooth
Child terms with annotated genes: lower jaw incisor epithelium (87); lower jaw molar epithelium (194); lower jaw tooth enamel organ (137); lower jaw tooth dental lamina (38)
